Organism: Homo sapiens
Source: Enrichr library Orphanet Augmented 2021
Set type: genes associated with a disease
Resource: http://www.orphadata.org/

Genes (101):
AARS2, XRCC3, PCNX3, LMF2, CMTR1, POLRMT, TMEM259, PANK4, TRPC4AP, DUS3L, CCAR2, SART1, SMG5, KLHL17, TRAPPC14, TP53I13, POLG, DHX38, SRRT, CLASRP, DDX23, DHX37, TELO2, ANAPC2, CSNK1G2,
ZNF646, RAVER1, DHX16, SELENOO, MUS81, TRABD, DCAF15, PPP6R1, RHOT2, WDR81, CPSF1, POLD1, EML3, FBXL6, OGFR, E2F4, E4F1, TOP3B, TAF1C, BRAT1, TYK2, SBF1, DUS1L, SKIC2, GMEB2,
SNRNP70, PIEZO1, EDC4, TEKTIP1, GGA3, RNF31, DDX39B, ZBTB17, MTA2, SYMPK, RNF40, ESYT1, HIRA, DNM2, BRPF1, CDAN1, GRK2, SEC24C, ATP13A1, STK11IP, INO80E, DENND4B, ZNF335, RTEL1, ARHGEF1,
NDOR1, GCN1, TUBGCP6, ARFGAP1, MOGS, ZNF598, NCLN, ZGPAT, LZTR1, DHX34, REXO1, SBNO2, TRMT2A, NEURL4, MCM3AP, INTS1, TEPSIN, ZBTB48, WDR24, UPF1, FAAP100, MYBBP1A, SNAPC4, CAPN15, PHRF1,
USP19

Set: Recessive mitochondrial ataxia syndrome ORPHA:94125
